Organism: Homo sapiens
Source: Harmonizome dataset ENCODE Transcription Factor Targets (part 4 of 4)
Set type: transcription factor
Association: target gene-transcription factor associations by binding of transcription factor near transcription start site of gene
Measurement: transcription factor DNA-binding by ChIP-seq

Genes, continued:
ERGIC3, CPNE2, FLVCR1-DT, FBXO25, FGD1, INTS11, MIR181B1, MIR3975, HDLBP, LOC284632, GABRB3, HOTAIRM1, KRT7, APOL4, DGKG, INVS, GCNT3, ANKRD10, LRRC63, MIR3148, DNTT, CRCT1, MPHOSPH8, KMT2A, ADAM5,
BTG2, AGR3, HELQ, MIR4803, CYP2A6, CYB5R2, CDC42, FMN2, ARHGAP32, CEBPE, KSR2, GLI1, LY6E-DT, AFP, EIF4E2, MAGIX, HYI, ANO6, FANCE, HSPB7, CACNG3, CXCL5, BMP1, LOC646214, MIR3153,
CSAD, BST1, CFAP36, IRF2BP1, DSCC1, CIRBP-AS1, H3C14, EEF1A2, CCDC137, GLB1L, NDUFA6, CLDN22, COL4A6, LPCAT2, LOC728739, CIDEC, CTTN, CTXN2, EPHX2, AMOT, IGSF3, CRIPT, MYBBP1A, CFAP107, MED27,
CFAP69, CRACDL, LOC389705, DHX58, CECR7, IKZF5, LOC100294362, GTF2E1, CSNK1E, LOC644961, LCP1, CD300LD-AS1, GPC6, ARL5C, ARFRP1, GSTO2, FBXO10, C2CD2, NACAD, ESYT2, CLPSL2, BMP8A, H2BC14, CCNO, FOXD4L1,
CLIP1, CAHM, LRRC8C, CACNA1C, KRT13, ASB16-AS1, MIR4723, FANCD2, COG1, HSF1, IGFL4, DLL4, H2BC21, CEACAM5, MEMO1, NAF1, FAM86C1P, CTNNBL1, CCDC183, MIR130A, MRFAP1, MYOD1, CHD5, HTR4, CNPY4,
GPRC5C, DUX4L3, KMO, FUT6, CC2D2A, METAP1, ENPP4, GPALPP1, DNAAF2, LINC00327, LMO3, NFE2L3, MAFB, DCC, HSPA9, C2orf68, EBAG9, ANGPTL8, DRC9, LOC284395, FAM81A, CSNK2A1, CPD, DHX34, MAPKAPK5-AS1,
H2BC7, LINC01011, EPHA3, CMTM8, MFAP5, NFRKB, MBLAC1, FURIN, MAFK, DDX42, CCR1, EHD1, LARP4, BTBD10, GALM, IFI6, MAP3K8, KDELR2, LIPT2, MIR4690, MALT1, KNL1, METRN, HCRTR1, FAM241B,
EBNA1BP2, SGF29, ISOC2, DEFB121, AP1AR, PLAAT1, MIR23C, MDM2, MMD2, MIR148A, MIGA1, CBX5, BEAN1, ABCB4, ARK2N, CETN2, GCSAML, MTHFS, BTF3L4, DCK, HACD1, C19orf38, FBXO33, CSTF2T, GCC2,
BPIFA4P, LCT, MAPK9, IFT172, ADAM21, GARNL3, AKR1C1, FKBP7, MIR4531, KRT15, LNX2, DNAAF4-CCPG1, CDK9, CBX8, ADAMTS2, MARCHF3, GEMIN6, ANKRD33B, MTOR, LITAF, BRWD1, ASCC1, MAP1S, AMIGO3, GJB5,
AGBL4, MIR1258, MTFP1, IRAG1, CASTOR1, MLLT10P1, IST1, MAFG-AS1, HEXIM1, MCF2L, NAA10, FLJ33534, HSD11B1, ARHGEF7, ITFG1, MIR943, GSX2, C10orf71, BARHL1, LOC729970, SOFU1, MYH7B, LAMB1, MIR4434, ACTRT3,
NDUFA3, HEBP1, GALR3, CDC14B, LRRK1, DAXX, NEK4, CD22, COTL1, JUND, HSPA1A, GABARAP, ARHGEF16, CD36, NGF, MIR4285, MAPK1, DNMT3B, CTNNA3, NCBP3, JTB, NCOA2, CPB2, KIT, CDKL3,
ETHE1, MLNR, CASP12, NCOA5, GRPR, ANKRD20A9P, LOC100134368, LOC339166, MIR204, EIF2S1, GIPC3, C17orf100, ELP5, FBXO22, LINC01555, GEN1, AP4E1, LBR, MTMR9LP, NFKBID, HECTD1, MYL7, MMRN2, MTIF3, B4GALT5,
HSPA8, DNAJB1, FBF1, CACNB1, H2AC2P, CNTROB, ATP5MG, CUL7, H3-3A, GRIK1, CACHD1, LHFPL3, CDIP1, CLEC2D, FCAMR, CCDC175, ATP8B3, DRC7, MIR1322, DAD1, DDX6, CSMD3, LOC100129931, ERAP2, ANTXR1,
COQ8B, LRFN2, ELOVL7, BTBD18, DNAI2, DDX10, ACSL5, LRTM2, MIR4728, RIPOR2, DHX32, NDUFAF8, CDK11B, EVX1, LOC100505715, MST1R, LRPAP1, NAGS, GPATCH11, DPEP1, LIN28B, GPR31, C8orf58, CCDC78, MAP3K5,
MIR626, BAMBI, AMFR, L3HYPDH, CHRND, MIR4692, ARHGDIA, LEAP2, INSYN1, AR, EPX, ATP13A3, NAPSB, BABAM1, MDGA1, EXD3, CCL3L3, BCS1L, CLIP4, ARMC3, MIR34B, MIR4492, FAAH, IL17RB, HOXA1,
HSD17B14, DUX4, MIR3913-2, COA4, INIP, LSM14A, ATXN1, CCDC71L, LDLRAD1, KIAA0232, BRF1, KRT18P55, HEATR6, PIERCE2, NDUFB5, KCNJ4, PIERCE1, ACOT6, LIMK2, CHRNA9, EMILIN1, IRF5, MIR2110, NFKB2, KTN1-AS1,
LINC00242, CCDC24, KRT5, ARHGAP35, GUSB, EHMT1, CD300LB, DSTYK, GZMA, KCTD6, BMX, ACTR5, LARP1B, LOC100288911, KRT38, FANCC, APBA1, ACTG1, MPLKIP, H2AC6, CDK5R1, FTCD, HHATL, CA4, CTSV,
NDUFA13, FOXO4, MYOC, FLVCR2, IRGQ, FOXC1, FCRLA, CYP3A43, DCHS1, LUZP6, GUSBP9, KYNU, DPP8, LYSMD2, DGKD, MMP9, ATXN7L1, BLOC1S3, CCNI, MIR3935, LRRC37A3, DPY19L2, LOC90834, LLGL2, ZNG1C,
LAMB2, CST9L, LMTK1, CRELD2, IL18BP, LRIG1, MIR193B, DOLPP1, GGPS1, ACADVL, COL27A1, CTDSPL2, MED24, MAP3K1, MIR4500HG, HRCT1, JPH1, MVK, MOB1A, MIR376A1, LOC442132, CECR2, CIROZ, LCA5L, DEFB1,
CREB3L2, AIF1L, CDK19, AUTS2, ESYT1, NET1, GLYATL3, CPED1, LYPD2, ANXA1, PLPPR4, FRA10AC1, C9orf40, BMP2K, ADRA1B, LRIT2, CADM1, MYO18A, LOC283856, CERCAM, ACER2, HRG, HPRT1, GUCA1B, MIR100,
ADCY6, ATF2, KCNJ12, BLMH, CCN1, CYB5R1, LINC01587, GALNT6, MAPK15, DDX47, DOC2GP, ADPRS, CD81, ABCA4, NHS, CDK14, MIR3664, MIR3199-1, CLDN8, ESRP1, DCAF10, DNAJB3P, FERD3L, MIR4672, DCTD,
KLHL26, EEF1AKMT2, CPEB1, MIR3661, ADPGK, APBB3, CMTM2, ALDH6A1, CYB5B, INTS12, MIR4787, AURKB, CLDN12, CCNF, ALOX15, CDKL4, NECAP2, APOBEC3F, ANKRD36B, LATS2, GTF3C1, ABLIM1, CYB5D1, A1CF, FFAR1,
FOXN4, AIM2, ASRGL1, BOLA2, GNPNAT1, ADSL, ADGRF2P, MIR659, NABP2, ASAH1, ANKRD6, ALDH1A2, HOXD8, LOC100128593, FOXRED1, ESX1, HDAC11, LOC100093631, KHDRBS3, CYP7A1, COX18, ATAD2, CDCA3, FOXD4L3, DEGS2,
NDUFB2, FAM27B, MIR664A, ANKRD65, IPO5, LACTBL1, ATP13A2, CDON, IKZF4, CERS1, APOA1, EPOR, MIR4295, KRTDAP, KCNH5, JAK2, COL19A1, FMNL1, MEGF11, FOSL1, CALU, CSNK1A1, IQGAP2, RUBCNL, KAT6A,
GATC, MRPS31, MID1, MACROD2, BSCL2, CHCHD7, BTF3P11, CCDC97, DUSP11, KCNE4, MZF1, MIR4289, MIR155HG, ADCYAP1, ARHGEF15, MIR545, GH2, MIR210HG, EFHC1, LPAR6, BCL2, LOC283731, COA7, LIMS3-LOC440895, FZD7,
LRRC38, BAIAP2L1, LOC100507462, CCNL2, LRP8, MIR2682, ARIH2, CLN6, ARL16, C17orf75, MUC17, LZTFL1, NCAM2, MGC16275, NEK3, ANAPC16, IDUA, ATP6V1H, LRMDA, ATP9B, HBB, LGALS3, GSAP, LSM5, IFT43,
EIF4G2, CARNMT1, CFAP126, LINC00347, HAPLN2, KANSL3, C1QTNF9, DIP2B, LDHAL6A, NDUFAF4, KRTAP5-5, DDR2, AGTRAP, LOC100131257, CHMP3, COMMD8, LARGE2, MIR4765, CNGB3, ALKBH2, MMADHC, NCAPG2, COLEC10, AGAP11, LOC143666,
CPNE1, LOC283194, COBL, KHK, KIF3B, H2AC17, NCSTN, GABRB2, CDH7, BIRC2, DTD1, CASR, GNAT2, NEDD8, MFAP1, HSP90B1, EPHA8, MIR4646, LZTS3, ITGB2, ADCY1, C11orf52, BRD7, MSANTD3-TMEFF1, ADIPOR1,
CDC42BPB, CDCA4, LOC90784, GPX5, KRTAP4-2, MCTS1, COX6A2, CCDC89, IFNLR1, BUB3, CALCR, MIR4674, DTL, C21orf58, GMPS, MTMR2, CBS, MIR17HG, DSCR9, GLYR1, BCL11A, LRRC3C, DZIP1L, GEMIN2, MAPKBP1,
BSN, LRIG3, IL6R, CA5BP1, MFGE8, LOC100132356, MIR1307, AHSA2P, CETN1, CASKIN1, LUM, CRSP8P, COX6A1, MARK2P9, CCDC28B, NFS1, BEX1, GGTA1P, CRISPLD1, ANAPC2, NCOA7, CRTAC1, LINC00485, KCNA7, ADCYAP1R1,
MIF4GD, LOC400927, IFITM3, CCR9, GP1BB, CRIP3, RETREG3, LOC648691, CEBPG, CARMN, ASB6, ESRG, NEMF, HOGA1, CFAP70, MIR3191, GAS2L3, FAM66D, ABCC11, BNIPL, C6orf52, FOCAD, CPNE3, IKZF2, LPAL2,
CHRNA3, GEMIN7, ALKBH6, C14orf39, MARK2, ASPSCR1, CELF1, LIN28A, AUH, COPS3, ARAP1, GTF3C2, EWSAT1, CYP11B1, MIR605, FLJ40194, MYH15, HEMK1, MZT2B, MTRF1L, AARS2, CXCR5, ERC2, APBB1IP, FCRL4,
MEIOC, ERN1, MT1E, HAAO, ECHDC2, ANKRD40, MS4A2, LYZL2, ADGRF5, COQ8A, KRT80, C15orf62, ABCC4, LOC729609, LHB, GATA1, BOC, CPT1C, FIMP1, FMO9P, DDX5, MIR4536-1, SHLD1, ALLC, NDUFV2,
FAM153CP, CAST, COX4I1, MARCHF7, ARG2, GIMAP3P, DPEP2, LTA, DDIT4L, MIR3941, MAP1LC3B2, CALHM1, GNAI1, CRYBB3, HOXA4, GUCY1A2, ADGRD1, MYPN, AMIGO1, MARVELD2, IGF2BP3, DENND3, DYNLRB2, INHA, FKBP5,
C1orf216, FAM181A-AS1, LINC00511, CAV3, IDNK, MROH8, ARSF, ATP5IF1, MMAB, CUL4A, LOC643339, IL21, MOXD2P, BTN2A1, MIR589, APOA2, HES1, MIR661, HPGDS, MIR4468, COX8BP, MIR569, MIR3074, CAVIN4, C11orf91,
MIR4442, GPR160, NEURL3, CST7, BOLA3, ASB15, C1D, MIB2, FAM120AOS, ALS2CL, KCNA5, FAM66C, DUSP6, AKR7A2, CLEC9A, CAMK1D, MRFAP1L1, LPCAT4, LRP4, COL1A2, MRPS6, MIR3178, CD99L2, CPA2, MIR150,
MICOS10-NBL1, DOK2, MIR1244-2, MIR2277, EVC2, COL5A3, ATP1B4, MPPE1, MAD1L1, MCM8, NAA25, ANGPTL7, LRP10, GFRA3, GPX1, IRF2, FAM181B, MTHFR, MIR3131, IQUB, CCDC25, CNTNAP5, NAMPT, ANXA8, CREBBP,
ANP32E, CLNK, MDH1B, MZT2A, LOC145474, DNAJA3, CAMK2B, MYO9B, ARL14, CALB2, GCKR, ENO2, MARK4, ACOT8, KSR1, EIF3C, MIR646HG, GTPBP4, ERCC6L2, CCDC106, GTPBP10, HID1, MRPL47, IFT57, C2orf72,
HOXB9, MIOS, ERMP1, H4C3, SLC75A1, ACAN, GALE, COG5, TMEM272, COL2A1, MIR4269, CRX, NEURL4, MROH7, DEFB118, GNL3, EVC, MINAR1, CBLN3, MIRLET7E, MEF2B, DPEP3, NFIB, CCDC166, LINC00475,
ARMC10, MIR548F3, FBXO39, HEXA-AS1, LEPROT, MRPL30, CCDC39, BAG1, MTFR1L, ERMN, GUSBP3, C6orf163, ETNK1, CD93, MICALL1, LRRC37BP1, LOC648987, H2AB3, H2BC11, EAPP, HOXA11-AS, MIR3143, MRGPRX1, IL10RA, NBEAL1,
CR1, COL8A1, HBQ1, GPRASP2, KDR, B3GAT2, GNB1L, MOB3B, GLUD2, HPS5, LCLAT1, KRT79, KCNJ5, DOLK, FCHSD1, HMGB2, CDKN2C, SAMTOR, KLK5, ACTR3, MPIG6B, BRWD1-AS1, ADORA2A-AS1, CFAP46, EFHD1,
KCNS3, BCRP3, LRRC28, ANKZF1, MYH11, GJD4, MTSS1, ANXA4, IL32, NEK8, HARS2, GIMAP5, FNDC7, EPB41, PUDP, KAT2A, DDX25, MYO18B, CDADC1, CEP112, KCNC1, LGMN, ERICH1, LOC730159, MED16,
MIR596, F2RL1, EMC1, MIR181A1, GPX4, MAP3K7CL, CSF3, FBRSL1, FSTL1, ACVR2B, FRAS1, NAGA, ARF3, ELL2, LOC646999, KLHL18, CABIN1, CARS1, CDK4, AP1S3, MIR1244-3, APBB2, CCDC198, LINC00652, ACTA1,
DERL2, ANKS4B, MIA3, HECTD3, FGFRL1, CABS1, DNAL1, ANP32A, MDS2, C9orf152, HOXD12, MRPL23-AS1, CYP26C1, NFU1, AGAP7P, CLASP1, AKIRIN1, KCNK2, FAM162A, FRMD5, CP, LOC727896, IDH3B, KIF3C, KRIT1,
MNX1, EPB41L5, VMA22, MIR205, LINC01121, FKBP1A-SDCBP2, LOC100505782, MAPK13, LINC01554, MYRIP, CNR2, MIR505, BMERB1, LRRN4, LOC100287792, MED29, EIF3F, ANKS6, S1PR3, CABP1, DMTN, ENTREP2, KISS1, G3BP1, KRABD3,
LINC00520, CSRNP1, NES, DDX11L10, CERKL, ARMCX3, ISY1-RAB43, EBP, KHDC1, FCHO2, AKT1, GRM2, BCL3, LSM2, C7, GAL3ST2, NFYC, BCRP2, AKAP10, ITGB7, FAM222A, KANK1, BRD2, GSDMD, LOC100130093,
GLA, CDC42EP5, KAT14, MIR3682, F8, NCAPD2, LINC00313, GLIPR1, FDXR, HBS1L, DPF3, ATP5PO, AKIP1, GMIP, CCNH, FAM50B, ADAMTS13, LINC00200, ADAMTS1, NIBAN3, BRD3OS, BNC1, GSK3A, NCKAP5, IGBP1,
HCLS1, GGT7, CARINH, CHMP4C, CEP57, ID2, EDEM1, MGC2889, GREM2, CCT8, EFTUD2, HOXB1, KCNE1, GGA3, DPH7, JAK1, EED, TRMO, CDHR2, HAVCR2, ALG6, FGF4, IPO13, CHAF1B, MEX3C,
MARS2, ARAP3, ARFGEF2, MEPCE, MLLT6, NEK7, ATXN10, AFF4, CXCL3, DMRTA2, CGNL1, DSCR8, CDH11, IGF1, C19orf81, CAV1, LINC00575, EIF2B3, MEIG1, NBEAL2, MIR3688-1, EIF4A1, MIR3621, AFG3L1P, MIR1207,
CEP20, LOX, INKA2, MEDAG, FLJ43681, MIR3978, WASHC2C, CAPG, MIR4426, CD3G, E2F8, MAP3K7, MDK, DZANK1, JRKL, EPB42, IRF2BP2, LOC100505716, BIN1, AQP3, NFE2L2, CAP1, N4BP3, ACTMAP, GPR20,
CLNS1A, HOXB13, GIN1, H2AC8, GPN2, GPR19, CAMP, LOC285629, GGACT, LINC01558, CYB561D1, MKRN2, HYAL2, KCNK12, KLHL14, GBP2, CRYZL1, IKBKB, MIR4523, MRPL17, CNPY3, ARHGAP26, DFFA, ZNF875, INO80C,
CPPED1, ARHGEF38, CDKN1A, LINC00240, MIR1973, INTS1, DDX18, NDUFS3, LEMD2, GPR161, GRID2, LMBRD1, GPR33, GYPA, C8G, MED22, HIRA, LEFTY2, FJX1, LNPEP, LILRA2, CABLES2, KLHL29, EFEMP2, CENPC,
MOV10, CBR3, HNF1A-AS1, CTU2, BCL11B, GAB2, KCNJ5-AS1, FOXD4L6, CCSER1, ETV2, CCDC124, BEX3, CHST14, CDC20B, COLEC11, CCDC51, CEP70, MRPL28, CLDND1, INTS6L, CHPF2, DZIP3, MIER2, IL13, INTS15,
DSCR4, GYG2, CER1, CPLANE1, MT1X, HMOX2, HPSE, ICE1, LYST, CD2, COMMD5, HCFC1, NDUFV3, LOC100128682, FRY, GNG8, AGPAT4, CHURC1-FNTB, METTL21A, MAF, B9D1, FGFR3, CHTF8, ACTR6, FZD4,
HKDC1, FAM47E, ANKDD1A, NEFL, CHD4, MIR3151, MIR25, CCDC102A, AVEN, ZNG1E, FBXL19, MUC4, FGFR1OP2, MAP3K14, CARD16, HNRNPA1P10, PRECSIT, DHRS12, EXOC3-AS1, ATG3, AANAT, NCK1, DMD, NEK9, DAPK3,
FAM169A, DPY19L1, ABTB1, HNRNPD, AP3B1, ICAM2, KCTD4, CDK7, HAGHL, GPM6A, LOC100505666, BCO1, ANK1, LOXL4, ATG16L2, TLNRD1, MICOS10, MIR138-2, MIR628, NHLH1, MAOB, FBXL7, GAPVD1, AK7, IMPDH1,
JAKMIP2, LOC440600, MIR4637, NHSL1, MFSD2A, CD6, FAM227B, KLHDC2, LINC01547, FER1L6-AS1, AP4S1, CKS1B, CD24, MIR3689D1, C9orf78, DCDC2B, IMMT, MRPL33, MIR4762, LCNL1, ANKRD52, ADRB2, IRAK1, CCZ1B, GPRASP3,
CLDN3, KLF14, MIR557, MS4A6A, C1orf198, KIRREL1, HCFC2, NDUFS6, LOC257396, ARL2, IFT27, NAIP, LCOR, DDX31, BCAR3, AREL1, EPHA4, LY6E, ITGB8, FAIM, METRNL, GAS2, DBN1, IGSF21, MIR4304,
EFR3A, GPR107, KCNK17, H4C6, COL6A1, ATP1A3, LAPTM5, NBR2, C1orf185, NEGR1, LOC440028, AASS, MFSD6, SELENOH, ASB10, FAAP100, CC2D1A, LRRC43, LOC729739, CTCFL, LOC100132062, MLKL, NAE1, GRIK3, C17orf58,
IAH1, MIR3620, LOC643770, LINC00324, MAB21L2, LTA4H, HBG1, NAB2, LSM6, CEMP1, BRIX1, MET, GRIK2, GPR25, HADHA, FMNL2, MIR219B, DNAJB6, FBXO8, MIR4659B, ARMC8, HAND2-AS1, DCN, ABCC6, ATF1,
CSHL1, MMP28, LCP2, MIR4310, CCKAR, MIR4490, FDFT1, KCNQ1DN, CA14, GTF2H2C_2, ODAD2, MIR1911, EPB41L4B, UTP25, FHIP2A, LINC02913, LUZP2, ANKRD20A1, CLK1, LOC441242, PRDM10-DT, MIS18A, ABCD4, ITSN1, DNM1,
INSR, KCNA1, MAGEF1, IL13RA1, DSP, FLNB, CATSPER3, HMGCR, ARL14EP, FANCL, ADAD1, MIR4256, FMO4, MXRA8, BAGE3, CYP4F2, LPIN3, MYO1D, DHPS, DTWD1, KIAA1958, LSG1, MIR3167, UTP4, CLEC12A,
IDO2, GBP6, DHRS4, CTNNBIP1, ADCK5, RIPOR3, FOXA1, CLEC4F, LOC642236, CXCL2, FGFR1, RIDA, LRRC58, EMC2, C3orf70, ILDR1, EFHB, FNDC3B, FNDC11, CASC15, HSPA12B, CD226, C1orf162, MIR636, ACBD3,
DENND6B, LXN, C1RL-AS1, FN1, FGF3, EXOC5, CDK20, CD80, DRAM2, HBD, CEP97, LOC100270746, SAXO6, FSTL5, MAGI1, BRK1, CTSL3P, GNAS-AS1, LINC01194, CCDC32, HEATR4, MIR29B1, MCTS2, MIR92A1, MIR3926-2,
ISL2, MAPK8IP1, DDX28, ARNT2, OTULINL, LYPLAL1, MIR34C, FBXO47, DAG1, ALDH5A1, B4GALT3, MIR3199-2, ARHGEF37, MADD, ALDOC, PLEKHG7, C6orf118, KDF1, HHIPL2, EIF5A2, DR1, AMACR, MYLK4, MRPL15, MTO1,
ARSK, HSPA13, HAPLN3, SHTN1, KYAT1, LOC338963, HRH1, ENTPD3, EDEM3, CLDN11, ASPHD2, HBA1, HIF1AN, HNF4A, FOXF1, H3-4, IFIT5, FAM138F, DYNC1LI1, FAM167B, CREB1, EDN3, INTS3, ATP5F1E, GOLGA6C,
CDC45, FHL1, CYTIP, COG2, DNAJC14, ATP6V0B, LYSMD4, GJB3, CCL5, FLJ42393, MIR4659A, ERCC3, DKFZP434J0226, DLST, LOC100506469, WASHC4, FBXW4P1, METTL16, ACOT7, KDM5C, CCDC62, CNBD2, NDUFB1, CIRSR, LY6S-AS1,
CPEB3, FUBP1, MRPL32, LINC00525, LOC100131635, GPR155, GTF2H2C, MICU3, CPAMD8, MRPL12, ACTL6B, GDI2, FOXO3, MIR30E, NARF, HMGN5, MIR3130-1, RELCH, MIR2117, EGLN2, GLRA2, ETV3, EPHA1, CRKL, NBPF10,
CD14, MRPL4, MIR374C, LEKR1, ACTN2, DCUN1D4, CEP43, GPC4, MIR30C2, CHP1, MTMR6, GPR65, HTR7, FAM186A, LOC100630918, MLYCD, HNRNPF, BTBD8, CCDC38, CLGN, CAMK2N2, MYO7A, NDST2, KIF24, MEIOB,
AQP9, CALB1, KLC4, CIMIP2C, NEK6, METTL2A, LSM7, AKAP8, AFF2, EDIL3, HYLS1, APOC1P1, HTR1B, DDC, ENAH, ANKRD34A, HINFP, EFCAB13, LOC91450, ACP5, FLJ44635, KDM1B, MATCAP2, MMP14, AP3D1,
FYB2, C6orf89, LIG4, GLCE, BCR, LRAT, ASB7, LOC730101, CYP1B1, MROH5, GMDS, LOC644838, BSDC1, MYF5, ATP6V0CP3, EEPD1, GOLGA7B, CCDC110, SNORC, CHAF1A, CYB5A, LGR4, BMP2, EZH1, BNIP3L,
AMD1P2, MIR3182, BMPR1A, CCK, GLOD4, LINC01559, JAML, CD33, CHCHD4, EIF2S3, LRATD1, IGSF23, GPR135, DMKN, ANKLE1, ANKRD13D, INPP5K, MGAT4B, ITPK1, MIR129-1, BEND4, CAPN15, ELMO2, MIR3150B, ALG10,
MAJIN, GIMAP2, IPO11, LOC653160, ATP5MC1, CDC14A, LOC400958, FLRT2, IRF2BPL, CASP3, GREP1, LRRC24, GP2, CHSY1, DNAH6, DHX37, ARHGEF2, CMBL, CDKN2A-AS1, DEFB4A, DYTN, MIR3180-5, CFAP58, MIR4280, MESTIT1,
ANKRD13A, KCNJ3, ITGA3, MIR223, BCAM, LINC00426, DOHH, MCU, EIF2AK4, KLHDC9, MAT2A, HMBS, DELEC1, FSTL4, COMMD3-BMI1, C5orf47, ARPC2, DCUN1D1, CLCA4, CLPS, NHLRC4, ATP2B4, AMIGO2, ELMOD1, LRP1,
IFT74, ANXA3, ARMC2, GTF3A, ABCA15P, HLX, COL16A1, LEO1, DOK4, MIR760, ADISSP, ECI2, FBXL22, CYP2S1, FECH, MIR4673, FAM193A, CDC25A, NCF4, CXCL11, ANKRD49, IWS1, BPIFB6, CDA, IL20RA,
FPR3, CACNA1B, LSM1, CCIN, CGAS, LHCGR, ERCC5, HELT, NCF1, NACA4P, DHTKD1, ANKRD7, ERBB3, GCLM, HSPB2, ASXL1, LOC283299, ESAM, H4C9, LHFPL6, CTNNA2, DLG4, FGF21, TWNK, GOT1L1,
ADAMTS4, C10orf95, MS4A7, HUNK, GCN1, NDUFS8, CNN3, MAMLD1, FSIP1, LOC100507194, GPRC5B, MRPL46, METTL14, DDX55, AHNAK2, CXADR, COPS4, FAF1, CREBZF, CDK8, FLJ21408, APAF1, MED15, CPOX, ADGRL2,
KCNT1, DPPA4, BASP1, FFAR4, HAND1, GASK1B, MSANTD2, F2R, LOC283332, ATP5PB, LOC286367, DUSP15, MIR196B, FBLN5, MIRLET7A3, CDC42EP2, LYAR, MATK, C1orf94, DBX1, GGCT, MIR549A, MIR136, MIR3922, MYC,
MAGEB2, ABLIM2, KRT72, MIR3960, ABHD5, CYB561A3, NEDD4, NDUFS7, DYNLL2, C15orf40, LIPH, MC5R, DGCR8, ESRRA, CDH8, MIR15B, COPS2, CSDC2, FZD5, MRPL3, CFAP96, HACD4, CYP3A5, KIAA1671, ATP8A2,
ARRDC1, MIR9-3, EEF1G, LOC253573, CCDC169-SOHLH2, ATP12A, BAP1, CATSPERE, ACOXL, LINC00482, FANCB, EDEM2, DCAF11, BBS9, ANKRD16, KDM1A, COMMD7, GINS4, HCN3, FANCF, CHST8, COX5B, LMNTD2, TMEM132E-DT, GUCD1,
FAM174C, GRAMD2B, CYB5R5, DGCR5, MIR4775, EIF4A2, KATNA1, IFIH1, GPR55, DNAJC24, MXD3, MIR3065, IFITM1, IPO4, IL4, DNAJC16, CAPN11, EEF2KMT, LRRIQ4, LYPLA1, C2CD4B, COL5A1, KIF5C, CNBP, AASDH,
IQCF2, GET3, FTCDNL1, ADRA1A, EXOC7, COL18A1, HYKK, CEP290, LRCH4, MGC12916, ALB, CFAP20DC, NEO1, ECH1, DOK3, ENTREP1, GRP, MRPL35, LOC400620, LIPK, MIR3654, ENTPD4, MIR3944, GRM5, EML1,
MIR4657, IGFBP2, GLDN, FGF9, EEF1A1, CXCR4, INTS4P2, GABPB1-IT1, MIMT1, ALX1, KCNG2, NDUFC2-KCTD14, C2CD5, ANKRD46, MED7, GLB1, MRPL53, HAPLN4, BOP1, IKBIP, NAPA, HK3, MYO1F, LINS1, ADIRF,
NDNF, HCRTR2, EBPL, CD3D, FAM219B, ABI3, EIF5, METTL13, ANO1, HOXA7, DISC1, CREBL2, CEP15, DOCK5, HPGD, DNLZ, CDX1, B3GNT5, GFI1, LOC400940, CCND3, KIAA0408, FOXRED2, FAM215A, LOC554223,
CCPG1, DHFR, LOC100133091, BIRC5, BLTP2, AKAP4, FHIT, GTF2E2, EN1, MTBP, ARL8B, CCT6A2P, KRT17, BHLHA15, NDUFAF3, ADAMTSL5, GNPDA2, HS2ST1, MERTK, HECTD2, HDGF, ADH5, CLCN2, FGF13, ENO4,
MCMBP, FABP3, MIR583, BRD3, LANCL3, ODAD3, DIP2A, IL36R, DESI1, FBLN1, MAPK3, CLPX, ADHFE1, MYBPC2, CENPW, CORO1C, AGBL3, DPP4, MTX1, FKBP4, NBPF14, DNAH10, BARD1, GALNT16, MIR125B2,
INHBA, DEFB110, HOXB4, GUSBP2, NBPF7P, MED30, MPZL1, AVPR2, ATP8B2, NTMT2, MIR4759, LINC00184, CGA, LUC7L, LOC100129924, FAM107A, RIOX1, CCL20, ASZ1, IHH, IL33R, FOXK2, LGALS3BP, FAM32A, BNIP1,
LMF2, FZD6, MIR4290, F8A3, NEURL1, ATP1A1-AS1, CTHRC1, FBXO42, CASP10, BLNK, CFAP43, LOC100129034, HOXC6, MYEF2, LRRC4B, MIR3687-1, KRT4, EIF2S2, FAM3C, KMT2E, ALX3, FOXI3, APLP1, FOXA3, ADARB1,
GSTT2, ADAM28, GEM, GPLD1, GRK5, GIT2, EPO, CLCN7, KCNH6, LRRC47, CACNG4, MORC4, KLHDC3, EPN3, FUNDC2, METTL1, H2AZ1, NFATC1, LOC645166, HGFAC, NDC1, KRT77, MCRIP1, BTAF1, KISS1R,
MIR98, CRYBG2, CHRNB4, ABHD8, GUCY2D, LOC728613, MSX2, CCL25, CNOT10, CSTF3, IL23R, MYL11, AKAP8L, DBF4, HTR1E, MFSD1, KCNMB4, GRIK4, HTR3B, LAMC2, INTS8, CCZ1, LONRF2, GFPT2, CPSF1,
CHST2, GJD2, NADSYN1, FA2H, LINC03033, CHAC2, DLG2, MACROH2A1, AK5, H4C16, EGFL6, GOLGA4, BRD4, HAT1, MAGEL2, BFAR, ISG20L2, CPVL, LRRC17, MOCS3, FPGS, CDC42SE2, KCNJ2, DNTTIP1, DCSTAMP,
AP1B1, CCDC174, AP1M1, ITSN2, MYL12A, ADCK1, ABL1, SNHG28, CYRIB, ADARB2, MIR4730, ARSL, ARHGEF26, MIR4522, CCDC86, DDX41, DDX3X, ABCC13, LINC02210, MPV17, CCDC171, MIR663A, ITGA6, MIR4633, NEUROD2,
CANX, MIR4296, CCDC47, MLANA, MORN2, MIA2, FGF11, ABCC10, DCTN6, ATRNL1, AXIN1, MYO16, KLRD1, COX7A2L, NFKBIL1, APOOL, GGH, AMER3, ICE2, CAND1, C1orf159, DDAH2, GCNT2, CLEC4D, FANCM,
KBTBD13, NAA16, CCDC107, ERICH5, APBB1, ART3, FSCN1, MIR1206, GOLGA2, MEOX1, DPF2, MIR1181, LRATD2, LRRC56, CDK16, MYL3, COQ9, GATA3, LDLRAD2, CIPC, ARHGAP21, KMT2C, MEGF9, GSTA1, JMJD6,
BBS10, IL1RN, MB21D2, BTBD19, NSMCE3, COL14A1, EPCAM, GPATCH2, MATCAP1, CDC42EP1, APOBEC2, ADGRL4, MUTYH, IGLL1, SLC71A2, CD55, FNBP1, CNFN, BRAF, LOC391322, MIR4485, B3GAT1-DT, FRMD4B, ATP1A2, CLTB,
CYP26B1, CCNE2, CLEC7A, DBF4B, MSGN1, ADAM17, CFP, ELOVL2, HERPUD2, MIR4664, CXorf38, MAP3K6, GMFB, CDAN1, MIR3678, FAM53A, LAMB3, ISG20, LOC401052, AICDA, DCLRE1A, EFCAB3, CPSF7, CRYBB2P1, EXOC6,
EXOSC3, COL5A2, DUSP1, FNTB, ATP6V1C1, ASB5, DKK2, BRAP, CFAP157, GART, CLIC1, LRRC3B, FAM187B, CABLES1, CCDC144A, FKBP3, KIAA1549L, HEY2, GTSF1L, CSF2, FUT4, CDC42EP4, MAML1, MIR148B, KIF1C,
EVA1C, MINDY2, ARPC1A, ABCB10, CCDC184, ADPRH, MIR1279, F7, INPP5F, HPN, ISCA2, LOC728819, ILDR2, EMILIN2, ATG101, MAP4K1, C20orf173, DNMBP-AS1, MUC12, AADACL3, HIGD2B, SACK1H, ANO3, MTAP, CNOT6,
MIR2861, EP400P1, FKBP1B, MIR4647, HBBP1, ACAD8, MEIS2, HCN1, B2M, DSC2, GPRC5A, SPINDOC, FLJ36000, MDGA2, CYP11A1, EHHADH, HOXA10-HOXA9, MSL1, MLEC, HUS1, GXYLT2, BET1, LINC02381, MIR320A, ATG16L1,
ADGRG6, ATP1A1, ERAS, C14orf180, LOC100506548, GPR37L1, BIRC7, BPNT2, BTD, LHX5, GTF2A1, BRCA1, ABCA3, CST6, MIR4491, CASZ1, MIR4663, MMAA, LONRF3, FOXB2, HTR5A, GRK2, ECM1, MYL12B, GOLGA3,
HJURP, GDA, KBTBD11, MPO, COX5A, IDH1, KLHDC4, DGKE, HDAC5, LOC731424, MAP3K15, FFAR2, AP2B1, CACNA1A, AKAP14, ASNS, MRC2, LOC148709, ASL, MIR26B, FCN3, EP400, DECR1, DES, ARHGDIB,
CARD10, CDKN2D, GTF2H5, GRB2, GRM8, IQCN, HULC, KLHL11, EFL1, MORN3, CCDC59, EIF4H, CLINT1, KRTAP2-4, ING2, CASP1, HMBOX1, DGCR6L, LY9, DDX20, GABRA5, ARFIP1, CLPP, DENND11, BDP1,
TASOR2, AFG1L, LAG3, KRT24, MC1R, HBM, EBLN2, ASAP3, LPIN1, ARL4C, KCNJ11, GOT2, CDHR3, GOLGA6L5P, MACROH2A2, FOLR1, LOC100286922, CAMSAP3, FMO5, CA8, CSF2RBP1, BARX2, DTD2, LDB1, HIGD1A,
IFFO2, HCCS, MCRIP2, MAPK14, FAM163B, AJM1, MAPKAPK5, HSD52, NANOS1, CSDE1, KIF2C, MAMDC2, MRPL41, IL17REL, BEST3, PATJ, C19orf53, GRTP1, IL17A, C3orf38, AHNAK, FERMT1, QTGAL, ERCC8, ARHGEF35,
MIR4427, IGDCC3, MIR4715, ARHGEF3, GNPAT, NFATC2, MEST, CKAP2L, CDC5L, ABI2, LETM2, SLF2, LRP1B, F13B, CD58, NAT8B, HTR1A, ARHGEF33, MEI4, ANKMY2, MIR4767, GNS, LINC00265, NHLRC1, FXR2,
CUL3, CHFR, METTL18, GALR2, MISP, MCC, HECA, GNG7, ARPC5L, MTMR11, BPIFB2, SMIM26, HSPB2-C11orf52, MYCL, ABHD12, BATF2, LMAN2L, ACYP2, ASAP1, LOC339807, ANTKMT, ANO9, HTR3D, PUM3, CTAGE15,
ABHD11, GATB, MRPL37, LEPR, BIRC6, NFKBIE, DLK1, DENND2C, CELSR2, N4BP1, IP6K1, IFT80, CDH18, LOC728175, MAX, GCAT, DMWD, MLH3, DOCK7, BCAT1, GHDC, PIMREG, MIR3155B, HOXC13, FAM47E-STBD1,
MIR1245A, GLRX3, LOC155060, GPR157, APCDD1, CELSR1, MPZL3, KLF15, GOLGA6L10, MIR563, GPR39, FRAT2, CCNK, LOC100130700, ELAC2, ISCA1, H3C13, ASMT, LOC100630923, CLEC1A, GPR119, CCL22, MIR4722, C1RL, HAVCR1,
KDM2A, COG8, CPSF6, ANGPTL4, GGNBP2

Set: EP300
E1A binding protein p300. This gene encodes the adenovirus E1A-associated cellular p300 transcriptional co-activator protein. It functions as histone acetyltransferase that regulates transcription via chromatin remodeling and is important in the processes of cell proliferation and differentiation. It mediates cAMP-gene regulation by binding specifically to phosphorylated CREB protein. This gene has also been identified as a co-activator of HIF1A (hypoxia-inducible factor 1 alpha), and thus plays a role in the stimulation of hypoxia-induced genes such as VEGF. Defects in this gene are a cause of Rubinstein-Taybi syndrome and may also play a role in epithelial cancer. [provided by RefSeq, Jul 2008] (NCBI Entrez Gene Database, 2033)
Link: http://www.ncbi.nlm.nih.gov/gene/2033
